Cell type: Neural cells, Lacrimal gland
Species: Mus musculus
Database: singleCellBase
Subtypes: Mesenchymal neural crest cells 1; Mesenchymal neural crest cells 2
Papers: Defining epithelial cell dynamics and lineage relationships in the developing lacrimal gland
Tissue: Lacrimal gland

Markers, PMID 28576768 (5):
Lum, Col1a1, Vim, Col3a1, Gap43

Markers, PMID 28576768 (5):
Vim, Lum, Col1a1, Col3a1, Gdf10
